Phenotype: otic placode
Organism: Danio rerio
Source: ZFIN single-gene phenotypes, by affected structure or process
Aspect: zebrafish anatomy
Primordium of the ear epithelium before it hollows into the otic vesicle, present beside the hindbrain rudiment in the mid-segmentation period. (Also see Anatomical Atlas entry for ear by T. Whitfield.)
Identifier: ZFA:0000138
Parent terms: is a dorsolateral placode; part of vestibuloauditory system

Genes whose perturbation gives this phenotype (39):
- sox3 (SRY-box transcription factor 3): (increased distribution) sox3<x52/x52> (AB) ZDB-PUB-180123-4; (decreased distribution) sox3<x52/x52> (AB) ZDB-PUB-180123-4; (decreased amount) AB + MO3-sox3 + MO4-tp53 ZDB-PUB-180123-4; 2 more
- mir210 (microRNA 210): (increased amount) mir210<nju49/nju49> ZDB-PUB-181230-12
- rpl35 (ribosomal protein L35): (decreased size) AB + MO1-rpl35 ZDB-PUB-061229-22; (aplastic) AB + MO1-rpl35 ZDB-PUB-061229-22
- rpl36a (ribosomal protein L36A): (decreased size) AB + MO1-rpl36a ZDB-PUB-061229-22
- rps19 (ribosomal protein S19): (aplastic) AB + MO1-rps19 ZDB-PUB-061229-22; (decreased size) AB + MO1-rps19 ZDB-PUB-061229-22
- bmp2b (bone morphogenetic protein 2b): (aplastic) bmp2b<ta72a/ta72a> (TU) ZDB-PUB-970210-7
- vdrb (vitamin D receptor b): (decreased distribution) AB + MO2-vdrb ZDB-PUB-160818-14; (decreased amount) AB + MO2-vdrb ZDB-PUB-160818-14
- rps4x (ribosomal protein S4 X-linked): (decreased size) AB + MO1-rps4x ZDB-PUB-061229-22
- foxi1 (forkhead box i1): (decreased distribution) TU + MO2-foxi1 ZDB-PUB-140722-10; (split) foxi1<m271/m271> (AB) ZDB-PUB-970210-23; (absent) foxi1<em1/em1> ZDB-PUB-170729-6; 1 more
- sp5a (Sp5 transcription factor a): (decreased distribution) AB + MO1-sp5a ZDB-PUB-221018-88; (decreased amount) AB + MO1-sp5a ZDB-PUB-221018-88
- rps15 (ribosomal protein S15): (decreased size) AB + MO1-rps15 ZDB-PUB-061229-22
- chsy1 (chondroitin sulfate synthase 1): (decreased size) WT + MO1-chsy1 + MO3-chsy1 ZDB-PUB-101209-19
- rpl6 (ribosomal protein L6): (decreased size) AB + MO1-rpl6 ZDB-PUB-061229-22
- fgf8a (fibroblast growth factor 8a): (physical object quality) fgf8a<ti282a/ti282a> ZDB-PUB-041228-8; (decreased size) fgf8a<x15/x15> ZDB-PUB-140513-258
- rpl28 (ribosomal protein L28): (aplastic) AB + MO1-rpl28 ZDB-PUB-061229-22; (decreased size) AB + MO1-rpl28 ZDB-PUB-061229-22
- rps15a (ribosomal protein S15a): (aplastic) AB + MO1-rps15a ZDB-PUB-061229-22
- rpl11 (ribosomal protein L11): (decreased size) AB + MO1-rpl11 ZDB-PUB-061229-22; (shape) AB + MO1-rpl11 ZDB-PUB-061229-22
- gfi1ab (growth factor independent 1A transcription repressor b): (decreased distribution) TU + MO1-gfi1ab + MO2-gfi1ab ZDB-PUB-200820-8
- rps3a (ribosomal protein S3A): (decreased size) AB + MO1-rps3a ZDB-PUB-061229-22
- rpl24 (ribosomal protein L24): (decreased size) AB + MO1-rpl24 ZDB-PUB-061229-22; (shape) AB + MO1-rpl24 ZDB-PUB-061229-22
- smad1 (SMAD family member 1): (decreased size) WT + MO1-smad1 ZDB-PUB-070907-21
- lin7c (lin-7 cell polarity scaffold C): (increased distance otic placode) AB + MO1-lin7c ZDB-PUB-090921-21
- smad5 (SMAD family member 5): (decreased size) WT + MO3-smad5 ZDB-PUB-070907-21
- rpl38 (ribosomal protein L38): (aplastic) AB + MO1-rpl38 ZDB-PUB-061229-22; (decreased size) AB + MO1-rpl38 ZDB-PUB-061229-22
- sp5l (Sp5 transcription factor-like): (decreased amount) AB + MO2-sp5l ZDB-PUB-221018-88; (decreased distribution) AB + MO2-sp5l ZDB-PUB-221018-88
- bmp7a (bone morphogenetic protein 7a): (aplastic) bmp7a<ty68a/ty68a> ZDB-PUB-970210-7; (disorganized) bmp7a<ty68a/ty68a> ZDB-PUB-970210-7
- rpl35a (ribosomal protein L35a): (decreased size) AB + MO1-rpl35a ZDB-PUB-061229-22; (shape) AB + MO1-rpl35a ZDB-PUB-061229-22
- rps3 (ribosomal protein S3): (decreased size) AB + MO1-rps3 ZDB-PUB-061229-22
- tmem67 (transmembrane protein 67): (morphology) AB + MO1-tmem67 ZDB-PUB-170512-10
- glra4a (glycine receptor, alpha 4a): (absent) WT + MO1-glra4a ZDB-PUB-180728-2
- rplp2b (ribosomal protein, large P2b): (decreased size) AB + MO1-rplp2b ZDB-PUB-061229-22
- shox2 (shox homeobox 2): (absent) shox2<nj3/nj3> ZDB-PUB-230104-4
- rps8a (ribosomal protein S8a): (decreased size) AB + MO1-rps8a ZDB-PUB-061229-22
- pax8 (paired box 8): (physical object quality) WT + MO6-pax8 + MO7-pax8 ZDB-PUB-041228-8; (decreased distribution) pax8<nia03Gt/nia03Gt> (AB) ZDB-PUB-180123-4; (decreased amount) pax8<nia03Gt/nia03Gt> (AB) ZDB-PUB-180123-4
- sox2 (SRY-box transcription factor 2): (decreased distribution) sox2<x50/x50> (AB) ZDB-PUB-180123-4
- gata3 (GATA binding protein 3): (decreased amount) TU + MO1-gata3 ZDB-PUB-140722-10
- rplp0 (ribosomal protein, large, P0): (decreased size) AB + MO1-rplp0 ZDB-PUB-061229-22
- pax2a (paired box 2a): (decreased amount) pax2a<tu29a/tu29a> ZDB-PUB-221018-88; (decreased distribution) pax2a<tu29a/tu29a> ZDB-PUB-221018-88; (decreased distribution) pax2a<tu29a/tu29a> (AB) ZDB-PUB-180123-4; 1 more
- rps29 (ribosomal protein S29): (aplastic) AB + MO1-rps29 ZDB-PUB-061229-22; (decreased size) AB + MO1-rps29 ZDB-PUB-061229-22
